decreased susceptibility to induced pancreatitis
Mus musculus, Mouse Genome Informatics, Mammalian Phenotype annotations of single-gene genotypes

reduced or absent inflammatory response in the pancreatic tissue after experimental manipulation

Identifier: MP:0004155
Parent terms: is a abnormal pancreas physiology

Genes whose perturbation gives this phenotype (4):
- Ctsb (cathepsin B): Ctsb<tm1Jde>/Ctsb<tm1Jde> PMID:10995788
- Ptgs2 (prostaglandin-endoperoxide synthase 2): Ptgs2<tm1Unc>/Ptgs2<tm1Unc> PMID:12381531
- Ripk3 (receptor-interacting serine-threonine kinase 3): Ripk3<tm1Xidw>/Ripk3<tm1Xidw> PMID:19524512
- Vamp8 (vesicle-associated membrane protein 8): Vamp8<tm1Hong>/Vamp8<tm1Hong> PMID:18535671
